Organism: Bos taurus
Source: Gene Ontology annotations
Aspect: molecular function
Evidence codes: IBA biological aspect of ancestor; IDA direct assay; IEA electronic annotation; ISS sequence or structural similarity

Genes annotated directly (1):
- HIBADH: enables, IDA PMID:18284611; IEA; ISS; IBA

GO term: 3-hydroxyisobutyrate dehydrogenase activity
Catalysis of the reaction: 3-hydroxy-2-methylpropanoate + NAD+ = 2-methyl-3-oxopropanoate + NADH + H+.
Identifier: GO:0008442
Parent terms: is a oxidoreductase activity, acting on the CH-OH group of donors, NAD or NADP as acceptor
